Pathway: L-aspartate biosynthesis
Species: Homo sapiens
Database: Biocyc, Enrichment Map gene sets
Identifier: ASPARTATESYN-PWY

Genes (2):
- GOT1L1 (glutamic-oxaloacetic transaminase 1 like 1)
- GOT1 (glutamic-oxaloacetic transaminase 1)
